Compound: PD233217
Species: Homo sapiens
Database: Probes & Drugs

Targets (6):
- AMPC: biochemical pActivity 6.5
- LEF: biochemical pActivity 4.8
- LMNA (lamin A/C): biochemical pActivity 5.35
- MAPK1 (mitogen-activated protein kinase 1): biochemical pActivity 4.5
- POLB (DNA polymerase beta): biochemical pActivity 4.0
- TSHR (thyroid stimulating hormone receptor): biochemical pActivity 4.5
